# Spg1, NA

Organism: Mus musculus
Source: singleCellBase
Tissue: NA

Markers, PMID 31729367 (5):
- Etv5 (ets variant 5)
- Gfra1 (glial cell line derived neurotrophic factor family receptor alpha 1)
- Id4 (inhibitor of DNA binding 4)
- Lhx1 (LIM homeobox protein 1)
- Ret (ret proto-oncogene)

Markers, PMID 31729367 (5):
Etv5, Gfra1, Id4, Lhx1, Ret

Papers: Sertoli cell-only phenotype and scRNA-seq define PRAMEF12 as a factor essential for spermatogenesis in Mouse
